PLK2 (polo like kinase 2)
Homo sapiens, KEA3, PTMsigDB library

Content: substrates from PTMsigDB

Substrates (9):
- SNCA (synuclein alpha)
- CPAP (centrosome assembly and centriole elongation protein)
- NPM1 (nucleophosmin 1)
- PLK1 (polo like kinase 1)
- YWHAE (tyrosine 3-monooxygenase/tryptophan 5-monooxygenase activation protein epsilon)
- SNCB (synuclein beta)
- CALU (calumenin)
- FBXW7 (F-box and WD repeat domain containing 7)
- TP73 (tumor protein p73)
